GO term: DNA insertion or deletion binding
Species: Homo sapiens
Database: Gene Ontology annotations
Description: Binding to a double-stranded DNA region containing an insertion or a deletion.
Identifier: GO:0032135
Synonyms: insertion binding
Parent terms: is a mismatched DNA binding
Child terms with annotated genes: heteroduplex DNA loop binding (1); single base insertion or deletion binding (4); dinucleotide insertion or deletion binding (3)
Aspect: molecular function
Evidence codes: IBA biological aspect of ancestor

Genes annotated directly (1):
- MSH3 (mutS homolog 3): contributes to, IBA

Further genes annotated to more specific terms (5):
MSH2 MSH6 PCNA PMS2 XPC
